GO term: aromatic amino acid catabolic process
Species: Xenopus laevis
Database: Gene Ontology annotations
Description: The chemical reactions and pathways resulting in the breakdown of an amino acid whose structure includes an aromatic ring.
Identifier: GO:0009074
Synonyms: aromatic amino acid family breakdown; aromatic amino acid family catabolism; aromatic amino acid family degradation
Parent terms: is a aromatic amino acid metabolic process; is a carboxylic acid catabolic process
Child terms with annotated genes: L-histidine catabolic process (3); L-phenylalanine catabolic process (6); L-tryptophan catabolic process (5); L-tyrosine catabolic process (2)
Aspect: biological process
Evidence codes: IEA electronic annotation

Genes annotated directly (1):
- tat.L (tyrosine aminotransferase L homeolog): acts upstream of or within, IEA

Further genes annotated to more specific terms (14):
kynu.L, hal.L, hgd.L, hal.2.L, hal.2.S, tdo2.L, hpd.L, fah.L, ido2.L, acmsd.L, pah.S, haao.L, gstz1.L, pah.L
